protein hydroxylation
Homo sapiens, Gene Ontology annotations

The addition of a hydroxy group to a protein amino acid.

Identifier: GO:0018126
Synonyms: protein amino acid hydroxylation
Parent terms: is a protein modification process
Child terms with annotated genes: peptidyl-lysine hydroxylation (7); peptidyl-proline hydroxylation (4)
Aspect: biological process
Evidence codes: IDA direct assay; IMP mutant phenotype; TAS traceable author statement

Genes annotated directly (6):
- EGLN3 (egl-9 family hypoxia inducible factor 3): involved in, IDA PMID:19584355
- JMJD4 (jumonji domain containing 4): involved in, IMP PMID:24486019
- JMJD7 (jumonji domain containing 7): involved in, IDA PMID:29915238
- OGFOD1 (2-oxoglutarate and iron dependent oxygenase domain containing 1): involved in, IDA PMID:24550447; IDA PMID:24550462
- RIOX1 (ribosomal oxygenase 1): involved in, TAS
- RIOX2 (ribosomal oxygenase 2): involved in, TAS

Further genes annotated to more specific terms (8):
- P3H4 (prolyl 3-hydroxylase family member 4 (inactive))
- EGLN2 (egl-9 family hypoxia inducible factor 2)
- VIPAS39 (VPS33B interacting protein, apical-basolateral polarity regulator, spe-39 homolog)
- VPS33B (VPS33B late endosome and lysosome associated)
- JMJD6 (jumonji domain containing 6, arginine demethylase and lysine hydroxylase)
- P3H2 (prolyl 3-hydroxylase 2)
- P3H3 (prolyl 3-hydroxylase 3)
- P4HB (prolyl 4-hydroxylase subunit beta)
